PMC3680531-cc-12-1510-s01.pdf-32-CREB3L1 CREB3L1
Homo sapiens, Enrichr library Rummagene transcription factors

Study: PMC3680531
Set type: gene sets mined from supplementary tables of open-access papers
Resource: https://rummagene.com/

Genes (43):
ZBTB42, MT2A, CYTH3, RALGPS1, PODXL, MCTS1, TNS3, MLLT6, RPS6KA1, KLF9, RBM47, MRGPRF, CTSF, AVPR2, TRIM66, MT1X, CNST, FAM8A1, GSN, UBTF, PRUNE1, TIMM8B, GALNT1, SIPA1, RGL2,
RXRA, TTC28, MTERF1, TTC17, SMARCC1, LYRM7, COA5, PSMA5, FAM43A, COL5A1, ATXN3, SGSM2, CSTF3, MBD1, SPTSSA, MTHFS, ZKSCAN1, TMEM258
